Compound: DYRK1-IN-1
Species: Homo sapiens
Database: Probes & Drugs

Targets (18):
- JAK3 (Janus kinase 3): biochemical pActivity 5.75
- WNK2 (WNK lysine deficient protein kinase 2): biochemical pActivity 5.0
- CDK5R1 (cyclin dependent kinase 5 regulatory subunit 1): cellular pActivity 5.01
- CDK5 (cyclin dependent kinase 5): cellular pActivity 5.01
- DYRK1A (dual specificity tyrosine phosphorylation regulated kinase 1A): biochemical pActivity 7.12; cellular pActivity 6.28
- CLK3 (CDC like kinase 3): cellular pActivity 5.53
- CLK4 (CDC like kinase 4): biochemical pActivity 7.21; cellular pActivity 6.66
- CLK2 (CDC like kinase 2): biochemical pActivity 6.66; cellular pActivity 5.88
- STK39 (serine/threonine kinase 39): biochemical pActivity 5.0
- DYRK4 (dual specificity tyrosine phosphorylation regulated kinase 4): cellular pActivity 5.02
- HASPIN (histone H3 associated protein kinase): biochemical pActivity 7.82
- PNCK (pregnancy up-regulated nonubiquitous CaM kinase): biochemical pActivity 5.0
- MKNK2 (MAPK interacting serine/threonine kinase 2): biochemical pActivity 5.75
- HIPK2 (homeodomain interacting protein kinase 2): biochemical pActivity 5.92
- DYRK3 (dual specificity tyrosine phosphorylation regulated kinase 3): cellular pActivity 5.35
- DYRK1B (dual specificity tyrosine phosphorylation regulated kinase 1B): biochemical pActivity 7.25; cellular pActivity 6.63
- CLK1 (CDC like kinase 1): biochemical pActivity 7.72; cellular pActivity 6.5
- DYRK2 (dual specificity tyrosine phosphorylation regulated kinase 2): biochemical pActivity 6.44; cellular pActivity 5.49
